Organism: Homo sapiens
Source: miEAA, miRTarBase mature

microRNAs (8):
- hsa-miR-26b-5p
- hsa-miR-1207-5p
- hsa-miR-361-5p
- hsa-miR-135a-5p
- hsa-miR-335-5p
- hsa-miR-10b-5p
- hsa-miR-135b-5p
- hsa-miR-135b-3p

microRNA set: STAT6
